# Bladder_MyersIrvin05_13genes

Organism: Homo sapiens
Source: GeneSigDB
Tissue: Bladder
Study organism: Human
Platform: affy_U133Plus2
Source paper: PMID 16103064, Table21

Table 2. Genes that are down-regulated in cells expressing BLCA-4 compared with vector only controls

Genes (11):
VIM ID3 TSPAN12 KRT13 GLRX IVL TXNIP HMGCS1 CDH2 SPOCK1 PLIN2
